Organism: Homo sapiens
Source: miEAA, GO Annotations indirect mature

microRNAs (92):
- hsa-miR-1324
- hsa-miR-3176
- hsa-miR-30e-3p
- hsa-miR-4469
- hsa-miR-497-3p
- hsa-miR-6799-5p
- hsa-miR-1248
- hsa-miR-6780a-5p
- hsa-miR-6779-5p
- hsa-miR-1237-3p
- hsa-miR-6849-3p
- hsa-miR-6504-5p
- hsa-miR-3689b-3p
- hsa-miR-5586-5p
- hsa-miR-501-5p
- hsa-miR-6835-3p
- hsa-miR-3190-5p
- hsa-miR-30c-1-3p
- hsa-miR-211-5p
- hsa-miR-7113-3p
- hsa-miR-30a-3p
- hsa-miR-629-3p
- hsa-miR-4641
- hsa-miR-204-5p
- hsa-miR-4743-5p
- hsa-miR-6513-5p
- hsa-miR-15a-3p
- hsa-miR-6868-3p
- hsa-miR-450a-1-3p
- hsa-miR-663a
- hsa-miR-6875-3p
- hsa-miR-6720-5p
- hsa-miR-6788-5p
- hsa-miR-335-5p
- hsa-miR-186-5p
- hsa-miR-4659b-3p
- hsa-miR-887-5p
- hsa-miR-647
- hsa-miR-3689c
- hsa-miR-1273h-5p
- hsa-miR-31-5p
- hsa-miR-383-3p
- hsa-miR-4660
- hsa-miR-4728-5p
- hsa-miR-3922-3p
- hsa-miR-3913-5p
- hsa-miR-26b-5p
- hsa-miR-6832-3p
- hsa-miR-1255b-5p
- hsa-miR-24-3p
- hsa-miR-6785-5p
- hsa-miR-6762-3p
- hsa-miR-6744-5p
- hsa-miR-4793-5p
- hsa-miR-1910-5p
- hsa-miR-6883-5p
- hsa-miR-3689a-3p
- hsa-miR-30b-3p
- hsa-miR-4287
- hsa-miR-652-5p
- hsa-miR-7106-5p
- hsa-miR-564
- hsa-miR-2113
- hsa-miR-3064-5p
- hsa-miR-6787-5p
- hsa-miR-4713-5p
- hsa-miR-4659a-3p
- hsa-miR-124-3p
- hsa-miR-3122
- hsa-miR-6867-3p
- hsa-miR-8073
- hsa-miR-221-5p
- hsa-miR-30c-2-3p
- hsa-miR-4685-3p
- hsa-miR-30d-3p
- hsa-miR-149-3p
- hsa-miR-500a-5p
- hsa-miR-455-3p
- hsa-miR-6776-3p
- hsa-miR-1255a
- hsa-miR-6736-3p
- hsa-miR-6501-3p
- hsa-miR-4284
- hsa-miR-96-5p
- hsa-miR-758-3p
- hsa-miR-200c-3p
- hsa-miR-6512-3p
- hsa-miR-1908-5p
- hsa-miR-548as-3p
- hsa-miR-604
- hsa-miR-5010-3p
- hsa-miR-7977

microRNA set: high-affinity L-glutamate transmembrane transporter activity (GO:0005314)
